Posterior Subcapsular Cataract
Homo sapiens, Harmonizome dataset DisGeNET Gene-Disease Associations

A type of cataract affecting the posterior pole of lens immediately adjacent to ('beneath') the Lens capsule. (Human Phenotype Ontology, HP_0007787)

Link: https://www.disgenet.org/browser/0/1/0/C0858617
Set type: disease
Association: gene-disease associations curated from genetic association studies
Measurement: genetic association by data aggregation from genome-wide association and other genetic association studies

Genes (65):
ACAD8, ACVR1, ADAM9, AHSA1, AIMP2, ARID1A, CASP3, CD274, CD47, CFB, CHMP4B, CRK, CRYAB, CRYBA1, CRYBB2, CXCL8, DCT, EPHA2, F3, FGF19, GJA3, GJA8, GRAP2, GSTT1, HAMP,
HLA-DOA, HSF4, IL23A, IL6, IMPG2, LAMA3, LSS, MAPK1, MAPK14, MAPK3, MET, MIP, MME, MMP14, MMP2, MMP9, NFE2L2, NUCB1, OAT, OPA3, PAEP, PANK4, PIK3CD, PITX3, PNPLA3,
POLDIP2, PRDX6, RBP3, REEP6, RLN2, RNF19A, SPRTN, STATH, TM6SF2, TONSL, TP53, TULP1, USH2A, WRN, ZNF408
